microRNA set: iron ion transmembrane transport (GO:0034755)
Species: Homo sapiens
Database: miEAA, GO Annotations indirect mature

microRNAs (160):
hsa-miR-4537, hsa-miR-218-5p, hsa-miR-6780a-5p, hsa-miR-548ai, hsa-miR-6785-5p, hsa-miR-548f-3p, hsa-miR-92a-3p, hsa-miR-98-5p, hsa-miR-15b-5p, hsa-miR-539-5p, hsa-miR-4736, hsa-miR-1292-3p, hsa-miR-5189-5p, hsa-miR-451b, hsa-miR-6512-3p, hsa-miR-5694, hsa-miR-4495, hsa-miR-148b-3p, hsa-miR-7703, hsa-miR-10a-5p, hsa-miR-888-5p, hsa-miR-1827, hsa-miR-155-5p, hsa-miR-570-5p, hsa-miR-7106-5p,
hsa-miR-4722-5p, hsa-miR-367-3p, hsa-miR-195-5p, hsa-miR-6501-3p, hsa-miR-548ar-3p, hsa-miR-582-5p, hsa-miR-4729, hsa-miR-6878-5p, hsa-miR-548c-3p, hsa-miR-6779-5p, hsa-miR-3689b-3p, hsa-miR-550a-3p, hsa-miR-363-3p, hsa-miR-3929, hsa-miR-450a-1-3p, hsa-miR-3190-5p, hsa-miR-25-5p, hsa-miR-4421, hsa-miR-5582-3p, hsa-miR-4725-5p, hsa-miR-646, hsa-miR-4252, hsa-miR-6500-3p, hsa-miR-24-3p, hsa-miR-30c-2-3p,
hsa-miR-4695-5p, hsa-let-7c-5p, hsa-miR-580-3p, hsa-miR-3192-5p, hsa-miR-548ba, hsa-miR-6849-3p, hsa-miR-6825-5p, hsa-miR-6720-5p, hsa-miR-548az-3p, hsa-miR-335-5p, hsa-miR-6884-5p, hsa-miR-1-3p, hsa-miR-9-5p, hsa-let-7f-5p, hsa-miR-605-5p, hsa-miR-6831-5p, hsa-miR-26a-5p, hsa-miR-8085, hsa-miR-25-3p, hsa-miR-766-3p, hsa-miR-6777-5p, hsa-miR-3614-3p, hsa-miR-203b-3p, hsa-miR-30b-3p, hsa-miR-150-5p,
hsa-miR-3689c, hsa-miR-3127-3p, hsa-miR-548s, hsa-miR-4458, hsa-miR-655-5p, hsa-miR-423-3p, hsa-miR-4327, hsa-miR-32-5p, hsa-miR-6799-5p, hsa-miR-3689a-3p, hsa-let-7g-5p, hsa-miR-7160-5p, hsa-miR-4655-5p, hsa-miR-3140-5p, hsa-miR-4478, hsa-miR-6788-5p, hsa-miR-6893-5p, hsa-miR-6840-3p, hsa-miR-1273h-5p, hsa-miR-4768-3p, hsa-miR-200c-5p, hsa-miR-887-5p, hsa-miR-6832-3p, hsa-miR-485-5p, hsa-miR-4762-5p,
hsa-miR-548ag, hsa-miR-939-3p, hsa-miR-3913-5p, hsa-miR-10b-5p, hsa-miR-122-5p, hsa-miR-92b-3p, hsa-miR-33a-5p, hsa-miR-508-5p, hsa-miR-339-5p, hsa-miR-17-3p, hsa-miR-6883-5p, hsa-miR-5699-3p, hsa-miR-3926, hsa-miR-612, hsa-miR-6860, hsa-miR-1285-3p, hsa-miR-374b-5p, hsa-miR-484, hsa-miR-6749-3p, hsa-miR-548e-3p, hsa-miR-1537-3p, hsa-let-7e-5p, hsa-miR-4696, hsa-miR-3187-5p, hsa-miR-6756-3p,
hsa-miR-665, hsa-miR-661, hsa-miR-16-5p, hsa-miR-4766-5p, hsa-miR-101-3p, hsa-let-7b-5p, hsa-miR-935, hsa-miR-485-3p, hsa-miR-3614-5p, hsa-miR-4728-5p, hsa-miR-6814-5p, hsa-miR-6513-5p, hsa-let-7a-5p, hsa-miR-6808-5p, hsa-miR-6771-3p, hsa-miR-205-5p, hsa-miR-383-5p, hsa-miR-6889-5p, hsa-miR-4793-3p, hsa-miR-196a-3p, hsa-miR-4649-3p, hsa-miR-3667-5p, hsa-miR-149-3p, hsa-let-7d-5p, hsa-miR-137-3p,
hsa-miR-940, hsa-miR-5692a, hsa-miR-30c-1-3p, hsa-miR-6731-5p, hsa-let-7i-5p, hsa-miR-4500, hsa-miR-548a-3p, hsa-miR-3122, hsa-miR-3927-3p, hsa-miR-4451
